Organism: Homo sapiens
Source: DISEASES (Jensen lab), knowledge channel; confidence from 1 to 5

Genes annotated directly (3):
- CDKN1B (cyclin dependent kinase inhibitor 1B): confidence 5, MedlinePlus
- RET (ret proto-oncogene): confidence 5, MedlinePlus
- MEN1 (menin 1): confidence 5, MedlinePlus

Genes annotated directly: confidence 2, AmyCo (6):
- KRT5 (keratin 5)
- LGALS7 (galectin 7)
- KRT14 (keratin 14)
- KRT1 (keratin 1)
- ACTG1 (actin gamma 1)
- ACTB (actin beta)

Term: multiple endocrine neoplasia
A syndrome that is characterized by tumors in at least two endocrine glands.
Identifier: DOID:3125
Synonyms: ENDOCRINE NEOPLASIA; familial endocrine adenomatoses; familial endocrine adenomatosis; multiple endocrine adenomatoses; multiple endocrine adenomatosis; multiple endocrine adenopathies
Parent terms: is a Multiple Primary Neoplasms; is a Hereditary Neoplastic Syndromes; is a Endocrine Gland Neoplasms
Child terms with annotated genes: multiple endocrine neoplasia type 2A (6)
